microRNA set: RP3-468B3.2
Species: Homo sapiens
Database: miEAA, NPInter mature

microRNAs (2):
hsa-miR-300, hsa-miR-381-3p
